positive regulation of protein catabolic process
Escherichia coli K-12, Gene Ontology annotations

Any process that activates or increases the frequency, rate or extent of the chemical reactions and pathways resulting in the breakdown of a protein by the destruction of the native, active configuration, with or without the hydrolysis of peptide bonds.

Identifier: GO:0045732
Synonyms: positive regulation of cellular protein breakdown; positive regulation of cellular protein catabolic process; positive regulation of cellular protein catabolism; positive regulation of cellular protein degradation; positive regulation of protein breakdown; positive regulation of protein catabolism
Parent terms: is a positive regulation of catabolic process; is a regulation of protein catabolic process; is a positive regulation of protein metabolic process
Regulates: positively regulates protein catabolic process
Aspect: biological process
Evidence codes: IBA biological aspect of ancestor; IDA direct assay

Genes annotated directly (1):
- sspB (ClpXP protease specificity-enhancing factor): acts upstream of or within, IDA PMID:11009422 | involved in, IBA
